resistance to chemicals: increased (pterostilbene)
Saccharomyces cerevisiae S288C, Saccharomyces Genome Database phenotype annotations

Parent terms: is a resistance to chemicals: increased

Genes whose perturbation gives this phenotype (2):
- RTG1 (Rtg1p): null, classical genetics, slight increase in resistance relative to wildtype PMID:18366703
- RTG3 (Rtg3p): null, classical genetics, slight increase in resistance relative to wildtype PMID:18366703
